negative regulation of dendrite development
Gallus gallus, Gene Ontology annotations

Any process that stops, prevents, or reduces the frequency, rate or extent of dendrite development.

Identifier: GO:2000171
Parent terms: is a negative regulation of neuron projection development; is a regulation of dendrite development; is a negative regulation of developmental process
Regulates: negatively regulates dendrite development
Aspect: biological process
Evidence codes: IBA biological aspect of ancestor; IEA electronic annotation

Genes annotated directly (2):
- KIAA0319 (KIAA0319): involved in, IEA
- BCL11A (BCL11 transcription factor A): involved in, IBA
